adenine/guanine mispair binding
Canis lupus familiaris, Gene Ontology annotations

Binding to a double-stranded DNA region containing an A/G mispair.

Identifier: GO:0035485
Synonyms: A/G mispair binding; guanine-adenine mispair binding
Parent terms: is a mismatched DNA binding
Aspect: molecular function
Evidence codes: IBA biological aspect of ancestor; IEA electronic annotation

Genes annotated directly (1):
- MUTYH (mutY DNA glycosylase): enables, IBA; IEA
